CREM (cAMP responsive element modulator) (part 1 of 6)
Homo sapiens, GTRD 20.06

Method: at least one ChIP-seq meta-cluster of the factor in the promoter, -1000 to +100 bp from the transcription start site

Bound genes (15570):
A2M, A2M-AS1, AAAS, AADACP1, AAGAB, AAK1, AAMDC, AAMP, AANAT, AAR2, AARD, AARS1, AARS2, AARSD1, AASDH, AASDHPPT, AASS, AATBC, AATF, ABALON, ABCA10, ABCA11P, ABCA15P, ABCA17P, ABCA2,
ABCA3, ABCA4, ABCA5, ABCA7, ABCA8, ABCB10, ABCB6, ABCB7, ABCB8, ABCB9, ABCC1, ABCC10, ABCC2, ABCC3, ABCC4, ABCC5, ABCC5-AS1, ABCD3, ABCD4, ABCE1, ABCF1, ABCF2, ABCF3, ABCG1, ABCG5,
ABHD10, ABHD11, ABHD12, ABHD14A, ABHD14A-ACY1, ABHD14B, ABHD16A, ABHD17A, ABHD17B, ABHD18, ABHD2, ABHD3, ABHD4, ABHD5, ABHD6, ABHD8, ABI1, ABITRAM, ABL2, ABLIM1, ABLIM2, ABLIM3, ABR, ABRAXAS1, ABRAXAS2,
ABT1, ABTB1, ABTB2, AC000035.1, AC002310.2, AC002310.4, AC002456.1, AC002470.1, AC002472.1, AC002558.3, AC003092.1, AC003991.1, AC004053.1, AC004156.1, AC004160.1, AC004233.1, AC004233.2, AC004233.3, AC004702.1, AC004771.3, AC004771.4, AC004825.2, AC004832.4, AC004839.2, AC004895.1,
AC004908.2, AC005154.4, AC005256.1, AC005280.1, AC005288.1, AC005304.1, AC005332.1, AC005332.4, AC005342.1, AC005342.2, AC005486.1, AC005523.1, AC005537.1, AC005540.1, AC005606.2, AC005614.1, AC005618.1, AC005696.1, AC005759.1, AC005779.2, AC005786.2, AC005828.3, AC005828.4, AC005841.1, AC005920.1,
AC005921.2, AC006064.1, AC006076.1, AC006213.2, AC006238.1, AC006299.1, AC006372.2, AC006435.3, AC006449.6, AC006483.2, AC006581.1, AC007029.1, AC007250.1, AC007375.3, AC007405.3, AC007610.2, AC007638.1, AC007663.3, AC007728.3, AC007731.3, AC007834.1, AC007881.2, AC007881.3, AC007950.1, AC007950.2,
AC007991.3, AC008035.1, AC008060.4, AC008280.3, AC008403.3, AC008406.3, AC008438.2, AC008440.3, AC008443.4, AC008494.3, AC008507.2, AC008567.2, AC008572.1, AC008592.2, AC008608.2, AC008655.2, AC008667.3, AC008686.1, AC008734.2, AC008735.2, AC008738.1, AC008750.5, AC008753.2, AC008763.1, AC008764.6,
AC008764.7, AC008825.1, AC008897.2, AC008937.1, AC009093.4, AC009118.2, AC009126.1, AC009127.1, AC009133.2, AC009133.4, AC009163.7, AC009269.5, AC009309.1, AC009403.2, AC009495.3, AC009522.1, AC009560.1, AC009630.2, AC009686.1, AC009720.1, AC009812.1, AC009950.1, AC010198.1, AC010205.1, AC010271.2,
AC010319.3, AC010319.5, AC010320.4, AC010325.2, AC010327.5, AC010328.1, AC010333.3, AC010336.1, AC010487.3, AC010547.2, AC010654.1, AC010719.1, AC010761.2, AC010761.5, AC010761.6, AC010913.1, AC010997.3, AC011374.1, AC011374.2, AC011445.2, AC011450.1, AC011455.1, AC011466.1, AC011468.5, AC011481.1,
AC011498.1, AC011498.3, AC011500.3, AC011815.1, AC011995.1, AC012065.1, AC012150.1, AC012306.2, AC012313.7, AC012313.9, AC012366.1, AC012368.1, AC012368.2, AC012409.1, AC012456.2, AC012464.3, AC012485.1, AC012615.1, AC012615.4, AC012615.5, AC013394.1, AC013403.2, AC013451.2, AC013546.1, AC013565.3,
AC013726.1, AC013762.1, AC015574.1, AC015631.1, AC015795.1, AC015802.4, AC015802.5, AC015813.1, AC015813.4, AC015819.2, AC015849.2, AC015871.4, AC015912.3, AC016027.1, AC016257.1, AC016405.2, AC016526.4, AC016738.1, AC016773.1, AC016831.1, AC017083.1, AC017104.1, AC017104.3, AC018450.1, AC018552.2,
AC018558.2, AC018653.1, AC018653.3, AC018761.2, AC018926.2, AC019131.1, AC019349.1, AC020659.2, AC020891.2, AC020900.1, AC020910.5, AC020922.4, AC020931.1, AC020978.4, AC021016.3, AC021491.1, AC021549.1, AC022007.1, AC022098.4, AC022146.2, AC022154.1, AC022182.1, AC022364.1, AC022400.4, AC022509.4,
AC022511.1, AC022726.1, AC022784.6, AC022916.1, AC023509.3, AC023906.3, AC024267.6, AC024575.1, AC024619.1, AC025031.4, AC025048.1, AC025259.1, AC025262.1, AC025283.2, AC025287.2, AC025766.1, AC026191.1, AC026202.2, AC026202.3, AC026401.2, AC026458.2, AC026471.1, AC026471.4, AC026691.1, AC026770.1,
AC026803.2, AC027031.2, AC027045.2, AC027279.2, AC027307.1, AC027601.3, AC027644.3, AC027796.1, AC027801.1, AC034102.3, AC034102.6, AC036214.2, AC039056.1, AC040904.1, AC044849.1, AC044873.1, AC051619.6, AC051619.7, AC051619.8, AC053503.5, AC055716.3, AC055811.1, AC064801.1, AC064807.3, AC067750.1,
AC067817.1, AC067930.1, AC067969.2, AC068205.1, AC068205.2, AC068389.2, AC068418.1, AC068473.5, AC068580.1, AC068675.1, AC068724.1, AC068790.3, AC068831.6, AC068898.1, AC068987.2, AC069148.1, AC069185.1, AC069213.1, AC072062.1, AC073263.2, AC073283.2, AC073314.1, AC073333.1, AC073389.1, AC073842.2,
AC073869.5, AC073896.4, AC073957.1, AC074029.3, AC074032.1, AC074044.1, AC074050.2, AC074099.1, AC074212.1, AC074286.1, AC074327.1, AC078802.1, AC078846.1, AC078850.2, AC079171.1, AC079305.1, AC079305.3, AC079313.2, AC079336.1, AC079447.1, AC079834.2, AC079949.1, AC079949.2, AC080013.5, AC082651.4,
AC083843.2, AC083880.1, AC083900.1, AC084018.1, AC084018.2, AC084036.1, AC084082.1, AC084125.1, AC084809.1, AC084864.1, AC084871.1, AC087164.1, AC087239.1, AC087289.2, AC087392.5, AC087501.3, AC087521.1, AC087521.3, AC087623.2, AC090229.1, AC090360.1, AC090527.3, AC090559.2, AC090607.5, AC090844.2,
AC091045.1, AC091133.3, AC091212.1, AC091271.1, AC091564.6, AC091965.1, AC091979.2, AC092067.1, AC092117.1, AC092120.1, AC092143.2, AC092295.1, AC092336.1, AC092468.1, AC092634.4, AC092720.1, AC092807.3, AC092941.2, AC092944.1, AC093010.2, AC093010.3, AC093249.2, AC093424.1, AC093484.2, AC093503.1,
AC093512.1, AC093627.3, AC093904.1, AC093916.1, AC096536.2, AC096920.1, AC097532.2, AC098850.2, AC098934.4, AC099508.1, AC099524.1, AC099541.1, AC099684.3, AC100775.1, AC100778.2, AC100778.3, AC100788.1, AC100791.1, AC100793.2, AC100830.2, AC100835.1, AC100871.2, AC103591.3, AC103702.1, AC103724.3,
AC103925.1, AC103952.1, AC104123.1, AC104506.1, AC104534.1, AC104564.4, AC104653.2, AC104662.2, AC104695.4, AC104794.2, AC104985.2, AC105020.6, AC105105.1, AC105137.2, AC105415.1, AC105935.1, AC106028.2, AC106739.1, AC106874.1, AC107072.1, AC107074.1, AC107294.1, AC107884.2, AC108058.1, AC108136.1,
AC108488.1, AC108868.2, AC109322.1, AC109347.2, AC110285.5, AC110285.6, AC110769.2, AC111149.2, AC111182.1, AC112219.2, AC112220.2, AC112236.2, AC112721.2, AC112907.3, AC113192.3, AC114271.1, AC114401.1, AC114488.3, AC114489.1, AC114730.1, AC114803.1, AC114956.1, AC114956.3, AC115618.1, AC116021.1,
AC116025.2, AC116036.2, AC116351.2, AC116366.1, AC117394.2, AC118553.1, AC118754.2, AC120498.9, AC121761.2, AC123595.2, AC123912.2, AC124067.1, AC124067.4, AC124861.1, AC125494.1, AC125603.3, AC126175.2, AC126763.1, AC126773.6, AC127002.2, AC127496.5, AC131212.1, AC131235.3, AC131934.1, AC132872.1,
AC133065.1, AC133550.3, AC133552.5, AC133919.1, AC133919.2, AC133961.1, AC134043.2, AC134312.6, AC134349.1, AC134682.1, AC134772.1, AC135012.2, AC135048.3, AC135050.5, AC135178.4, AC135279.4, AC135782.3, AC136475.5, AC136475.7, AC137590.2, AC137735.1, AC137894.1, AC138512.1, AC139493.2, AC139530.1,
AC142472.1, AC144831.1, AC144836.1, AC145124.1, AC145285.3, AC145285.6, AC211476.2, AC231533.1, AC233992.1, AC233992.3, AC242426.2, AC242426.3, AC243571.2, AC243585.2, AC243965.2, AC243967.3, AC244453.2, AC245014.1, AC245014.3, AC245052.1, AC245140.2, AC254629.1, AC254633.1, ACAA1, ACACA,
ACAD10, ACAD8, ACAD9, ACADM, ACADSB, ACADVL, ACAP2, ACAP3, ACAT1, ACAT2, ACBD3, ACBD4, ACBD5, ACBD7, ACCS, ACD, ACE, ACE2, ACE2-DT, ACER3, ACHE, ACIN1, ACKR2, ACKR3, ACLY,
ACO1, ACO2, ACOT13, ACOT2, ACOT7, ACOT8, ACOT9, ACOX1, ACOX2, ACOX3, ACOXL, ACOXL-AS1, ACP1, ACP2, ACP3, ACP5, ACP6, ACRBP, ACSBG2, ACSF2, ACSF3, ACSL1, ACSL3, ACSL4, ACSL5,
ACSL6, ACSM1, ACSM3, ACSS2, ACTA2, ACTB, ACTG1, ACTG1P25, ACTL6A, ACTL6B, ACTMAP, ACTN1, ACTN1-DT, ACTN2, ACTN3, ACTN4, ACTR10, ACTR1A, ACTR1B, ACTR2, ACTR3, ACTR3B, ACTR3C, ACTR5, ACTR6,
ACTR8, ACVR1, ACVR1B, ACVR2B, ACVRL1, ACY1, ACY3, ACYP1, ACYP2, AD000671.3, ADAD2, ADAM10, ADAM11, ADAM15, ADAM17, ADAM22, ADAM28, ADAM29, ADAM9, ADAMTS13, ADAMTS14, ADAMTS17, ADAMTS18, ADAMTS3, ADAMTS6,
ADAMTS7P4, ADAMTSL5, ADAP1, ADAP2, ADAR, ADARB1, ADARB2, ADAT1, ADAT2, ADAT3, ADCK1, ADCK5, ADCY1, ADCY4, ADCY7, ADD1, ADD2, ADD3, ADD3-AS1, ADGB, ADGB-DT, ADGRA2, ADGRA3, ADGRB3, ADGRD1,
ADGRE2, ADGRE3, ADGRE5, ADGRF3, ADGRG1, ADGRG2, ADGRG3, ADGRG7, ADGRL1, ADGRL1-AS1, ADGRV1, ADH4, ADH5, ADH6, ADHFE1, ADIPOR1, ADIPOR2, ADISSP, ADK, ADM, ADNP, ADNP2, ADO, ADORA2A, ADPGK,
ADPRH, ADPRHL1, ADPRM, ADPRS, ADRA1A, ADRA1D, ADRA2A, ADRB1, ADRM1, ADSL, ADSS1, ADSS2, AEBP2, AF064860.1, AF067845.5, AF111167.1, AF127936.1, AF129075.2, AF129408.1, AF213884.3, AF230666.1, AF241728.1, AFAP1, AFAP1-AS1, AFDN,
AFF1, AFF3, AFF4, AFF4-DT, AFG1L, AFG2A, AFG2B, AFG3L2, AFM, AFMID, AFP, AFTPH, AGA, AGAP1, AGAP1-IT1, AGAP2, AGAP3, AGBL3, AGBL4-AS1, AGBL5, AGBL5-AS1, AGFG1, AGFG2, AGGF1, AGK,
AGK-DT, AGL, AGMAT, AGO1, AGO2, AGO3, AGPAT1, AGPAT3, AGPAT4, AGPAT5, AGPS, AGPS-DT, AGRN, AGT, AGTPBP1, AHCTF1, AHCY, AHCYL1, AHCYL2, AHDC1, AHI1, AHI1-DT, AHNAK, AHNAK2, AHR,
AHRR, AHSA1, AHSA2P, AHSG, AIDA, AIFM2, AIG1, AIM2, AIMP1, AIMP2, AIP, AIRIM, AJ003147.1, AJ003147.2, AJ009632.2, AJM1, AJUBA, AK2, AK3, AK4, AK6, AK7, AK9, AKAP1, AKAP1-DT,
AKAP10, AKAP11, AKAP12, AKAP13, AKAP17A, AKAP2, AKAP3, AKAP7, AKAP8, AKAP8L, AKAP9, AKIRIN1, AKIRIN2, AKNA, AKNAD1, AKR1A1, AKR1B1, AKR1B15, AKR1C1, AKR1C4, AKR1D1, AKR1E2, AKR7A2, AKT1, AKT1S1,
AKT2, AKT3, AKTIP, AL008635.1, AL008718.2, AL009181.1, AL020996.1, AL020997.2, AL021878.2, AL022157.1, AL022313.2, AL022724.2, AL023803.3, AL023806.1, AL023881.1, AL031056.1, AL031123.2, AL031432.3, AL031600.2, AL031665.2, AL031848.1, AL031848.2, AL033528.2, AL034349.1, AL034428.1,
AL034548.1, AL035420.3, AL035427.1, AL049597.2, AL049780.2, AL049796.1, AL050320.1, AL050403.2, AL078612.1, AL109614.1, AL109811.4, AL109914.1, AL109945.1, AL110292.1, AL117332.1, AL118558.3, AL121672.1, AL121829.2, AL121845.4, AL121892.1, AL121906.1, AL121944.1, AL121988.1, AL132801.1, AL132857.1,
AL133343.1, AL133372.2, AL133396.2, AL133467.2, AL133551.1, AL135818.1, AL135905.1, AL136131.2, AL136131.3, AL136146.2, AL136172.1, AL136301.1, AL136309.4, AL136368.1, AL137009.1, AL137078.2, AL137779.1, AL137802.2, AL137856.1, AL138762.1, AL138767.1, AL138831.1, AL138831.2, AL138899.1, AL139035.1,
AL139099.1, AL139099.4, AL139246.5, AL139286.2, AL139288.1, AL139384.2, AL139412.1, AL139424.1, AL157392.4, AL157400.3, AL157400.5, AL157813.1, AL158152.2, AL158207.2, AL158211.3, AL158817.1, AL158832.1, AL158835.2, AL158847.1, AL160004.1, AL160006.1, AL160291.1, AL160408.3, AL161421.1, AL161668.1,
AL161729.1, AL161729.2, AL161756.1, AL161772.1, AL161785.2, AL161785.3, AL161937.1, AL162258.2, AL162311.3, AL162386.2, AL163953.1, AL353622.2, AL353708.1, AL353708.3, AL353747.2, AL353771.1, AL354707.1, AL354813.1, AL354861.3, AL354892.1, AL354892.2, AL354919.2, AL355001.2, AL355075.3, AL355075.4,
AL355076.2, AL355297.2, AL355303.1, AL356017.1, AL356309.1, AL356310.1, AL356414.1, AL356441.1, AL356488.2, AL356859.1, AL357033.3, AL357054.4, AL357314.1, AL358115.1, AL358472.4, AL358473.1, AL358613.2, AL358790.1, AL358933.1, AL359636.1, AL359710.1, AL359711.2, AL359878.1, AL360012.1, AL360181.4,
AL360268.1, AL360270.3, AL365273.1, AL365295.1, AL390816.1, AL390961.1, AL391869.1, AL392046.1, AL442128.2, AL445490.1, AL445685.1, AL449266.1, AL449423.1, AL450344.3, AL450468.2, AL451085.1, AL499627.1, AL512408.1, AL512604.3, AL513165.1, AL513314.1, AL513320.1, AL589990.1, AL590705.1, AL590714.1,
AL590787.1, AL590822.1, AL592164.1, AL592295.4, AL592402.1, AL627171.1, AL645608.1, AL645608.2, AL645924.1, AL645941.3, AL662844.4, AL662884.1, AL672277.1, AL683813.1, AL691403.2, AL691432.2, AL691482.3, AL731577.1, AL731577.2, AL732292.2, AL732314.6, AL807757.2, ALAD, ALAS1, ALB,
ALDH18A1, ALDH1A2, ALDH1B1, ALDH1L2, ALDH2, ALDH3A1, ALDH3A2, ALDH3B1, ALDH3B2, ALDH4A1, ALDH5A1, ALDH6A1, ALDH7A1, ALDOA, ALDOC, ALG1, ALG10, ALG10B, ALG11, ALG12, ALG13, ALG14, ALG1L9P, ALG2, ALG3,
ALG5, ALG9, ALKBH1, ALKBH2, ALKBH3, ALKBH3-AS1, ALKBH4, ALKBH5, ALKBH6, ALKBH7, ALKBH8, ALMS1, ALOX15, ALOX5AP, ALOXE3, ALPK2-AS1, ALPL, ALS2, ALX4, ALYREF, AMACR, AMBP, AMBRA1, AMD1, AMDHD1,
AMDHD2, AMER3, AMFR, AMHR2, AMIGO2, AMMECR1, AMMECR1L, AMN1, AMN1-AS1, AMOTL1, AMOTL2, AMPD2, AMPD3, AMT, AMZ2, AMZ2P1, ANAPC1, ANAPC10, ANAPC11, ANAPC13, ANAPC15, ANAPC16, ANAPC2, ANAPC4, ANAPC5,
ANAPC7, ANG, ANGEL1, ANGEL2, ANGPT1, ANGPTL6, ANK1, ANK2, ANK3, ANKFY1, ANKH, ANKHD1, ANKHD1-DT, ANKHD1-EIF4EBP3, ANKIB1, ANKMY1, ANKMY2, ANKRA2, ANKRD1, ANKRD10, ANKRD11, ANKRD12, ANKRD13A, ANKRD13B, ANKRD13C,
ANKRD13C-DT, ANKRD16, ANKRD17, ANKRD17-DT, ANKRD23, ANKRD24, ANKRD27, ANKRD28, ANKRD31, ANKRD33B, ANKRD34A, ANKRD34C-AS1, ANKRD36, ANKRD36B, ANKRD37, ANKRD39, ANKRD40, ANKRD42, ANKRD42-DT, ANKRD44, ANKRD46, ANKRD49, ANKRD50, ANKRD52, ANKRD53,
ANKRD54, ANKRD55-AS1, ANKRD6, ANKRD60, ANKRD62, ANKRD9, ANKS1A, ANKS1B, ANKS3, ANKS4B, ANKS6, ANKZF1, ANO10, ANO6, ANO7, ANO8, ANP32A, ANP32B, ANP32E, ANPEP, ANTKMT, ANTXR1, ANTXR2, ANXA11, ANXA2,
ANXA2R, ANXA3, ANXA4, ANXA6, AOC1, AOC4P, AOPEP, AP000254.2, AP000347.2, AP000350.5, AP000474.1, AP000547.3, AP000640.1, AP000757.2, AP000769.2, AP000781.1, AP000821.1, AP000892.1, AP000936.1, AP000944.1, AP001046.1, AP001062.2, AP001107.3, AP001107.5, AP001160.2,
AP001160.3, AP001172.1, AP001178.1, AP001180.2, AP001189.4, AP001189.5, AP001267.1, AP001267.2, AP001267.4, AP001363.2, AP001412.1, AP001432.1, AP001437.1, AP001619.1, AP001880.2, AP001972.4, AP002008.1, AP002358.1, AP002433.1, AP002478.2, AP002761.2, AP002761.4, AP002856.3, AP003031.1, AP003064.1,
AP003068.1, AP003119.3, AP003128.1, AP003306.1, AP003392.4, AP003419.2, AP003419.3, AP003438.1, AP003472.2, AP004609.1, AP004609.3, AP005131.2, AP005137.2, AP005262.2, AP005264.4, AP005329.3, AP006287.2, AP006621.1, AP1AR, AP1B1, AP1G1, AP1G2, AP1M1, AP1S1, AP1S2,
AP2A1, AP2A2, AP2B1, AP2M1, AP2S1, AP3B1, AP3B2, AP3D1, AP3M1, AP3M2, AP3S1, AP3S2, AP4E1, AP4M1, AP4S1, AP5M1, AP5Z1, APAF1, APBA1, APBA2, APBA3, APBB1, APBB2, APBB3, APC,
APC2, APELA, APEX1, APEX2, APH1A, API5, APIP, APLF, APLNR, APLP2, APMAP, APOA1, APOA2, APOA5, APOB, APOBEC3B, APOBEC3C, APOBEC3D, APOBEC3F, APOBEC3G, APOBEC3H, APOBR, APOC2, APOC3, APOE,
APOF, APOH, APOL1, APOL2, APOLD1, APOM, APOO, APOOL, APP, APP-DT, APPBP2, APPL1, APPL2, APRT, APTR, APTX, AQP1, AQP10, AQP11, AQP6, AQP8, AQR, ARAF, ARAP1, ARAP2-AS1,
ARAP3, ARB2A, ARCN1, AREG, AREL1, ARF1, ARF3, ARF4, ARF5, ARF6, ARFGAP1, ARFGAP2, ARFGAP3, ARFGEF1, ARFGEF1-DT, ARFGEF2, ARFGEF3, ARFIP1, ARFIP2, ARFRP1, ARG1, ARG2, ARGLU1, ARHGAP1, ARHGAP11B-DT,
ARHGAP12, ARHGAP15, ARHGAP17, ARHGAP18, ARHGAP19, ARHGAP19-SLIT1, ARHGAP21, ARHGAP22, ARHGAP24, ARHGAP25, ARHGAP26, ARHGAP28, ARHGAP29, ARHGAP30, ARHGAP31-AS1, ARHGAP32, ARHGAP33, ARHGAP4, ARHGAP40, ARHGAP42, ARHGAP45, ARHGDIA, ARHGDIB, ARHGEF1, ARHGEF10,
ARHGEF11, ARHGEF12, ARHGEF15, ARHGEF16, ARHGEF17, ARHGEF18, ARHGEF19, ARHGEF2, ARHGEF2-AS1, ARHGEF25, ARHGEF3, ARHGEF37, ARHGEF38, ARHGEF39, ARHGEF7, ARHGEF9, ARID1A, ARID1B, ARID2, ARID3A, ARID3B, ARID4A, ARID4B, ARID5A, ARID5B,
ARIH1, ARIH2, ARK2N, ARL1, ARL13B, ARL14EP, ARL15, ARL16, ARL17A, ARL17B, ARL2, ARL2-SNX15, ARL2BP, ARL3, ARL4A, ARL4D, ARL5A, ARL5B, ARL6, ARL6IP1, ARL6IP5, ARL6IP6, ARL8A, ARL8B, ARMC1,
ARMC10, ARMC5, ARMC6, ARMC7, ARMC8, ARMCX1, ARMCX2, ARMCX3, ARMCX5, ARMCX5-GPRASP2, ARMCX6, ARMH1, ARMH3, ARMH4, ARNT, ARNT2, ARPC1A, ARPC1B, ARPC2, ARPC3, ARPC4, ARPC4-TTLL3, ARPC5, ARPC5L, ARPP19,
ARRB1, ARRB2, ARRDC1, ARRDC2, ARRDC3, ARRDC3-AS1, ARRDC4, ARRDC5, ARSB, ARSD, ARSF, ARSG, ARSK, ART4, ARV1, ARVCF, ARX, ASAH1, ASAP1, ASAP3, ASB1, ASB13, ASB15-AS1, ASB16-AS1, ASB6,
ASB7, ASB8, ASB9, ASCC1, ASCC2, ASCC3, ASF1A, ASF1B, ASGR1, ASH1L, ASH2L, ASIC1, ASIC2, ASIC4, ASL, ASNS, ASNSD1, ASPH, ASPHD1, ASPHD2, ASPM, ASPNAT, ASPSCR1, ASS1, ASS1P11,
ASS1P9, ASTE1, ASTN1, ASTN2, ASXL1, ASXL2, ATAD1, ATAD2, ATAD2B, ATAD3A, ATAD3B, ATAD5, ATAT1, ATF1, ATF3, ATF4, ATF5, ATF6, ATF6-DT, ATF6B, ATF7, ATF7-NPFF, ATF7IP, ATF7IP2, ATG10,
ATG101, ATG12, ATG13, ATG14, ATG16L1, ATG16L2, ATG2A, ATG3, ATG4A, ATG4B, ATG4C, ATG4D, ATG5, ATG7, ATG9A, ATIC, ATL1, ATL2, ATL3, ATM, ATMIN, ATN1, ATOH8, ATOSA, ATOSB,
ATOX1, ATP10B, ATP10D, ATP11A, ATP11B, ATP11C, ATP13A1, ATP13A2, ATP13A3, ATP13A4, ATP1A1, ATP1A1-AS1, ATP1A3, ATP1B2, ATP1B3, ATP23, ATP2A1, ATP2A1-AS1, ATP2A3, ATP2B1, ATP2B2, ATP2B3, ATP2B4, ATP2C1, ATP4A,
ATP5F1A, ATP5F1B, ATP5F1D, ATP5F1E, ATP5IF1, ATP5MC1, ATP5MC2, ATP5MC3, ATP5ME, ATP5MF, ATP5MF-PTCD1, ATP5MFP1, ATP5MG, ATP5MJ, ATP5MK, ATP5PB, ATP5PD, ATP5PF, ATP5PO, ATP6AP1, ATP6AP1-DT, ATP6AP2, ATP6V0A1, ATP6V0A2, ATP6V0B,
ATP6V0C, ATP6V0CP3, ATP6V0D1, ATP6V0D1-DT, ATP6V0E1, ATP6V0E2, ATP6V1A, ATP6V1B1, ATP6V1B1-AS1, ATP6V1B2, ATP6V1C1, ATP6V1D, ATP6V1E1, ATP6V1E2, ATP6V1F, ATP6V1FP1, ATP6V1G1, ATP6V1G2, ATP6V1G2-DDX39B, ATP6V1H, ATP7A, ATP7B, ATP8B1-AS1, ATP8B2, ATP9B,
ATPAF1, ATPAF2, ATR, ATRAID, ATRN, ATRX, ATXN1L, ATXN2, ATXN2L, ATXN3, ATXN7L1, ATXN7L2, ATXN7L3, ATXN7L3B, AUH, AUNIP, AUP1, AURKA, AURKAIP1, AURKB, AURKC, AUTS2, AVEN, AVIL, AVL9,
AVPI1, AXDND1, AXIN2, AXL, AZI2, AZIN1, B2M, B3GALNT2, B3GALT4, B3GALT6, B3GALT9, B3GAT3, B3GLCT, B3GNT2, B3GNT4, B3GNT5, B3GNT6, B4GALNT1, B4GALT1, B4GALT2, B4GALT3, B4GALT4, B4GALT5, B4GALT6, B4GALT7,
B4GAT1, B4GAT1-DT, B9D1, B9D2, BABAM1, BABAM2, BACC1, BACE1, BACE2, BACH2, BAD, BAG1, BAG2, BAG3, BAG4, BAG5, BAG6, BAHCC1, BAHD1, BAIAP2, BAIAP2-DT, BAIAP2L1, BAIAP3, BAK1, BAMBI,
BANF1, BANK1, BANP, BAP1, BARHL1, BARHL2, BASP1, BASP1-AS1, BATF2, BATF3, BAX, BAZ1B, BAZ2A, BAZ2B, BAZ2B-AS1, BBC3, BBIP1, BBLN, BBOF1, BBOX1, BBOX1-AS1, BBS1, BBS10, BBS12, BBS2,
BBS4, BBS5, BBS7, BBS7-DT, BBS9, BBX, BCAM, BCAN-AS2, BCAP29, BCAR1, BCAR3, BCAS2, BCAS4, BCAT1, BCAT2, BCCIP, BCDIN3D, BCDIN3D-AS1, BCKDHA, BCKDHB, BCKDK, BCL10, BCL11A, BCL11B, BCL2,
BCL2A1, BCL2L1, BCL2L11, BCL2L12, BCL2L13, BCL2L2, BCL2L2-PABPN1, BCL3, BCL6, BCL6B, BCL7A, BCL7B, BCL9, BCL9L, BCLAF1, BCOR, BCORL1, BCR, BCRP2, BCRP8, BCS1L, BDH1, BDH2, BDKRB2, BDNF-AS,
BDP1, BECN1, BEND3, BEND6, BEST1, BEST3, BET1, BET1L, BEX2, BEX4, BEX5, BFAR, BFSP1, BFSP2, BHLHE22-AS1, BHLHE40, BHLHE40-AS1, BICD1, BICD2, BICDL1, BICRA, BICRA-AS2, BICRAL, BID, BIN1,
BIN2, BIN3, BIRC2, BIRC3, BIRC5, BIRC6, BIRC7, BIVM, BKGD, BLCAP, BLK, BLMH, BLNK, BLOC1S1, BLOC1S2, BLOC1S3, BLOC1S4, BLOC1S5, BLOC1S5-TXNDC5, BLOC1S6, BLTP1, BLTP2, BLTP3A, BLVRA, BLZF1,
BMAL1, BMAL2, BMERB1, BMF, BMI1, BMP1, BMP2K, BMP2K-DT, BMP6, BMP8A, BMP8B, BMPR1A, BMS1, BMS1P4, BMS1P4-AGAP5, BNIP1, BNIP2, BNIP3, BNIP3L, BOD1, BOD1L1, BOD1L2, BOLA1, BOLA3, BOLA3-DT,
BOP1, BORA, BORCS5, BORCS6, BORCS7, BORCS8, BPGM, BPHL, BPIFB1, BPIFB2, BPNT1, BPNT2, BPTF, BRAF, BRAP, BRAT1, BRCA1, BRCA2, BRCC3, BRD1, BRD10, BRD2, BRD3, BRD3OS, BRD4,
BRD8, BRD9, BRD9P1, BRF1, BRF2, BRI3, BRI3BP, BRICD5, BRIP1, BRIX1, BRK1, BRME1, BRMS1, BRMS1L, BROX, BRPF1, BRPF3, BRSK1, BRSK2, BRWD1, BRWD3, BSCL2, BSDC1, BSG, BSX,
BTAF1, BTBD1, BTBD19, BTBD2, BTBD6, BTBD7, BTBD9, BTD, BTF3, BTF3L4, BTG1, BTG2, BTG2-DT, BTG3, BTG3-AS1, BTK, BTN2A1, BTN2A2, BTN2A3P, BTN3A1, BTN3A2, BTN3A3, BTNL12P, BTRC, BUB1,
BUB1B, BUB3, BUD13, BUD13-DT, BUD23, BUD31, BX072579.2, BX284668.6, BX323046.1, BX539320.1, BYSL, BZW1, BZW1-AS1, BZW2, C10orf143, C10orf53, C10orf88, C10orf95-AS1, C11orf21, C11orf24, C11orf58, C11orf65, C11orf68, C11orf71, C11orf98,
C12orf42, C12orf43, C12orf57, C12orf60, C12orf75-AS1, C12orf76, C14orf119, C14orf93, C15orf40, C15orf61, C15orf62, C16orf46, C16orf46-AS1, C16orf86, C16orf95, C16orf95-DT, C17orf100, C17orf107, C17orf113, C17orf58, C17orf67, C17orf75, C18orf32, C18orf54, C19orf12,
C19orf25, C19orf38, C19orf44, C19orf47, C19orf48P, C19orf53, C19orf81, C1D, C1GALT1, C1GALT1C1, C1GALT1C1L, C1orf105, C1orf122, C1orf159, C1orf162, C1orf174, C1orf216, C1orf220, C1orf35, C1orf52, C1orf56, C1orf74, C1QBP, C1QL4, C1QTNF1,
C1QTNF6, C1RL, C1RL-AS1, C2, C20orf204, C20orf96, C21orf58, C22orf23, C22orf31, C22orf39, C22orf46P, C2CD2, C2CD2L, C2CD3, C2CD5, C2orf15, C2orf42, C2orf68, C2orf69, C2orf69P1, C2orf72, C2orf76, C2orf92, C3, C3AR1,
C3orf18, C3orf38, C3orf62, C3orf80, C3orf85, C3orf86P, C4orf33, C4orf36, C4orf46, C5AR1, C5orf15, C5orf22, C5orf24, C5orf34, C5orf63, C6orf120, C6orf52, C6orf62, C6orf89, C7orf25, C8A, C8B, C8G, C8orf33, C8orf44,
C8orf76, C8orf82, C9, C9orf163, C9orf40, C9orf43, C9orf72, C9orf78, C9orf85, CA1, CA11, CA12, CA13, CA2, CA5A, CA5BP1, CA8, CAAP1, CAB39, CAB39L, CABIN1, CABLES1, CABLES2, CABP1, CACFD1,
CACNA1A, CACNA1G, CACNA1H, CACNA2D4, CACNB1, CACNB3, CACNG7, CACTIN, CACUL1, CACYBP, CAD, CADM2, CADM4, CAGE1, CALB1, CALB2, CALCB, CALCOCO1, CALCOCO2, CALCRL, CALD1, CALM1, CALM2, CALM3, CALML4,
CALR, CALR3, CALU, CAMK2D, CAMK2G, CAMK2N1, CAMK2N2, CAMK4, CAMKMT, CAMLG, CAMP, CAMSAP1, CAMTA1, CAMTA2, CAND1, CANT1, CANX, CAP1, CAP1P2, CAPG, CAPN1, CAPN1-AS1, CAPN10, CAPN10-DT, CAPN12,
CAPN14, CAPN15, CAPN2, CAPN7, CAPN8, CAPNS1, CAPRIN1, CAPRIN2, CAPS2, CAPZA1, CAPZA2, CARD10, CARD11, CARD19, CARD8, CARD8-AS1, CARD9, CARF, CARHSP1, CARHSP1-DT, CARM1, CARMIL2, CARNMT1, CARS1, CARS2,
CASC11, CASC2, CASC3, CASD1, CASKIN2, CASP10, CASP2, CASP3, CASP4, CASP6, CASP7, CASP8, CASP8AP2, CASP9, CASS4, CAST, CASTOR1, CASTOR3P, CASZ1, CATIP, CATIP-AS1, CATIP-AS2, CATSPER1, CATSPER2P1, CATSPERD,
CATSPERG, CAV1, CAV2-DT, CBFA2T2, CBFA2T3, CBFB, CBL, CBLB, CBLN3, CBR3, CBR3-AS1, CBR4, CBX1, CBX2, CBX3, CBX3P2, CBX4, CBX5, CBX8, CC2D1A, CC2D1B, CC2D2B, CCAR1, CCAR2, CCDC102B,
CCDC106, CCDC107, CCDC110, CCDC116, CCDC117, CCDC12, CCDC121, CCDC124, CCDC125, CCDC126, CCDC13, CCDC134, CCDC137, CCDC137P1, CCDC138, CCDC14, CCDC142, CCDC144A, CCDC144CP, CCDC146, CCDC146-AS1, CCDC148, CCDC15, CCDC150, CCDC152,
CCDC157, CCDC159, CCDC162P, CCDC163, CCDC167, CCDC169, CCDC169-SOHLH2, CCDC171, CCDC174, CCDC175, CCDC177, CCDC18, CCDC183, CCDC184, CCDC186, CCDC191, CCDC192, CCDC194, CCDC22, CCDC24, CCDC25, CCDC28A, CCDC28A-AS1, CCDC28B, CCDC30,
CCDC32, CCDC38, CCDC43, CCDC47, CCDC50, CCDC51, CCDC57, CCDC59, CCDC6, CCDC61, CCDC66, CCDC68, CCDC69, CCDC7, CCDC70, CCDC71, CCDC71L, CCDC74A, CCDC74BP1, CCDC77, CCDC8, CCDC80, CCDC82, CCDC85A, CCDC86,
CCDC86P2, CCDC87, CCDC88A, CCDC88B, CCDC9, CCDC90B, CCDC91, CCDC92, CCDC92B, CCDC97, CCDC9B, CCER1, CCHCR1, CCIN, CCKBR, CCL15, CCL17, CCL20, CCL22, CCL24, CCL25, CCL27, CCL3, CCL3L3, CCL4,
CCL4L2, CCL5, CCL8, CCM2, CCN1, CCN2, CCNA2, CCNB1, CCNB1IP1, CCNB2, CCNB3, CCNC, CCND1, CCND2, CCND3, CCNDBP1, CCNE1, CCNE2, CCNG1, CCNG2, CCNH, CCNI, CCNK, CCNL1, CCNL2,
CCNO, CCNO-DT, CCNT1, CCNT2, CCNY, CCNYL1, CCP110, CCPG1, CCR1, CCR10, CCR5, CCR5AS, CCR7, CCRL2, CCS, CCSAP, CCSER2, CCT2, CCT3, CCT4, CCT6A, CCT6B, CCT6P1, CCT6P3, CCT7,
CCT8, CCZ1, CCZ1B, CCZ1P1, CD101, CD101-AS1, CD163L1, CD164, CD19, CD1D, CD22, CD226, CD24, CD248, CD27-AS1, CD274, CD28, CD2AP, CD2BP2, CD300C, CD300LG, CD320, CD33, CD36, CD37,
CD44, CD46, CD46P1, CD47, CD53, CD55, CD58, CD59, CD63, CD63-AS1, CD68, CD69, CD70, CD72, CD74, CD79A, CD79B, CD81-AS1, CD82, CD83, CD86, CD8A, CD99, CD99L2, CDADC1,
CDAN1, CDC123, CDC14A, CDC14B, CDC16, CDC20, CDC20-DT, CDC20B, CDC23, CDC25A, CDC25B, CDC25C, CDC26, CDC27, CDC34, CDC37, CDC37L1, CDC37L1-DT, CDC40, CDC42, CDC42BPB, CDC42BPG, CDC42EP1, CDC42EP2, CDC42EP3,
CDC42EP4, CDC42EP5, CDC42SE1, CDC42SE2, CDC45, CDC50A, CDC5L, CDC6, CDC73, CDCA2, CDCA3, CDCA4, CDCA4P1, CDCA5, CDCA7, CDCA8, CDH13-AS2, CDH17, CDH22, CDH23, CDH24, CDH3, CDH5, CDHR1, CDHR2,
CDHR3, CDIN1, CDIP1, CDIPT, CDIPTOSP, CDK1, CDK10, CDK11A, CDK11B, CDK12, CDK13, CDK14, CDK17, CDK18, CDK19, CDK2, CDK20, CDK2AP2, CDK3, CDK4, CDK5, CDK5R1, CDK5R2, CDK5RAP1, CDK5RAP2,
CDK5RAP3, CDK6, CDK6-AS1, CDK7, CDK8, CDK9, CDKAL1, CDKL1, CDKL3, CDKL5, CDKN1A, CDKN1B, CDKN2A, CDKN2AIP, CDKN2C, CDKN2D, CDKN3, CDNF, CDON, CDPF1, CDR2, CDR2-DT, CDRT15P3, CDS1, CDS2
